Organism: Mus musculus
Source: Alliance of Genome Resources disease annotations
Evidence codes: IEA electronic annotation; TAS traceable author statement

Associated genes (1):
- Kcnq4 (potassium voltage-gated channel, subfamily Q, member 4): implicated via orthology, IEA based on KCNQ4 (Hsa)

Shown not to apply (1):
- Gjb3 (gap junction protein, beta 3): not implicated, TAS (Gjb3<tm1Kwi>) PMID:11237463

Disease: autosomal dominant nonsyndromic deafness 2A
An autosomal dominant nonsyndromic deafness that is characterized by high frequency progressive hearing loss and has material basis in mutation in the KCNQ4 gene on chromosome 1p34.2.
Identifier: DOID:0110558
Synonyms: autosomal dominant deafness 2A; AUTOSOMAL DOMINANT NONSYNDROMIC HEARING LOSS 2A; DFNA2A; DFNA 2 nonsyndromic hearing loss; KCNQ4-related condition
Parent terms: is a autosomal dominant nonsyndromic deafness
